nephrotic syndrome type 16
Xenopus laevis, Alliance of Genome Resources disease annotations

A familial nephrotic syndrome that has material basis in homozygous or compound heterozygous mutation in the KANK2 gene on chromosome 19p13.

Identifier: DOID:0080272
Synonyms: nephrotic syndrome 16; NPHS16
Parent terms: is a autosomal recessive disease; is a familial nephrotic syndrome
Evidence codes: IEA electronic annotation

Associated genes (2):
- kank2.L (KN motif and ankyrin repeat domains 2 L homeolog): implicated via orthology, IEA based on KANK2 (Hsa)
- kank2.S (KN motif and ankyrin repeat domains 2 S homeolog): implicated via orthology, IEA based on KANK2 (Hsa)
